Organism: Homo sapiens
Source: ChEA3 tissue library, colon
Content: genes co-expressed with the factor in samples of this tissue

Co-expressed genes (300):
AP4S1, ZNF426, MTO1, RPS6KA5, RP11-307A17.2, SLC35E3, ZNF26, KCNE4, MYLK3, FAM228B, SAG, ZNF506, ZNF383, ZBTB8B, USP8, ZNF382, TMEM116, PGBD4, ZNF793, TMEM192, FAM221A, CCDC122, ZNF891, YIPF4, ZNF665,
LRCH3, ZNF850, SSTR2, CLN5, WDR31, WDPCP, SHISA9, ZSCAN30, SLC27A5, FTO, ZNF445, RNF115, HELB, ASB3, ZBTB8A, CA5A, DNAL1, KCNB1, ZNF347, ADAMTSL3, ATXN3, ZNF431, ZNF527, CFAP97D1, HNRNPA1P54,
CFAP74, INTU, WTIP, KIAA1328, CRX, TTC7B, TSPAN10, AGO3, ZNF562, TMEM212, NANOG, ZNF713, SLC36A2, GABPB2, ZNF554, OPA3, CCDC125, CYP4F8, CNKSR3, KYNU, ACBD7, CACNA1A, SCAI, NEDD4, HTN1,
RNFT2, ZNF726, MLANA, TCF23, NPFFR1, MCF2L2, HINFP, OLA1P3, TRIM72, RP5-1000K24.2, ZNF766, SMAD2, FAM227A, METTL21A, CDC20B, ZNF8, MORN3, SCAND2P, CHST12, ODF2L, ZNF674, ZNF774, CTD-2521M24.4, ZNF101, NME7,
KLRD1, PPP5D1P, FRK, LRRC57, MAP3K15, CYB5R5, RP11-455G16.1, MIPOL1, FAM241A, MTRFR, C15orf40, TMEM45A, PKD1L2, CFAP251, RPAP2, P2RX5-TAX1BP3, AC110926.4, ZBTB25, SEC14L6, CCDC144A, HTN3, CYP3A43, CYSLTR1, MORC4, ADAM32,
RP11-169L17.3, MAB21L3, IRGQ, LDHAL6CP, KIF6, THAP6, MEIOC, FAAP24, RP11-586D19.1, ORC4, RIPPLY3, TRIM73, C2orf81, TAF8, TERB1, OR7D2, SCD5, AS3MT, YWHAQP5, ZNF557, EYS, ZNF70, ZNF765, CEACAM22P, INTS6,
PCDHA4, KIR3DX1, ZNF568, TRMT9B, NKAP, CCDC90B, C5AR2, KCNG4, FAM153CP, WHAMMP3, PDCD6IPP2, CA5B, CATSPERG, HERC4, GALR1, ZNF844, DENND2C, RILPL1, AP1M1, CYP1A2, CACNG8, RBM22P2, CSPG4P12, TCTN1, CFLAR,
CTC-539A10.7, ZNF788P, CFAP107, CIMIP5, ZNF483, ZFP14, FRRS1L, RP11-111M22.2, SFXN2, RP11-570L14.1, ADGRD2, PXMP4, SLFN12L, ZNF283, MPV17L, ORAI2, C8orf34, C12orf76, ASTN2, ARSG, INPP5B, RP11-624J6.2, ZNF667, KIN, MDM4,
RP11-77H9.1, ZNF670-ZNF695, HOOK3, SLC19A4P, DMC1, TOGARAM2, TMEM78, SRD5A1, PLA2G2C, FGF13, GRAMD4P3, XPNPEP3, KIAA2012, NFX1, SLC47A1, ADCY2, ALG11, RP11-58E21.1, YAF2, ARL10, CFAP92, LCLAT1, DNAAF1, SLC7A14, TCEANC2,
KCNJ6, STK33, RP11-124D2.7, ZNF716, CRPPA, CCL16, SYNPO2L, AL354828.1, TNFRSF9, ATP9B, GPALPP1, ZFP42, CCDC30, ZNF37BP, SVOP, PLEKHA5, ATP6V0A2, LIN28A, ZKSCAN3, AL023806.1, ZDHHC15, ZNF843, PAAF1, RHD, KCNA7,
ZNF675, TMEM213, MAGI2, PLEKHD1, SRGAP1, EFCAB6, RILPL2, ASPA, ZNF430, ABCB5, CCDC144BP, SZT2, SFT2D2, SLC1A6, ABRAXAS1, C2orf92, PARP15, AC017081.1, AC017081.3, CNR2, CYP46A1, ZNF419, SLC4A8, PDE4DIP, ZNF333,
CFAP54, SLC26A8, AP3B2, LYRM7, PPIAL4G, IFT22, GPR82, DRC8, SOD2, HNRNPA1P40, RAD51D, ZNF280D, ZNF620, OPRM1, ZNF480, C4orf36, ASB18, TEX9, XRCC2, RP4-701O16.5, ZNF225, CA6, AP006285.1, AP006285.2, ZNF490

Transcription factor: ZNF791 (zinc finger protein 791)
